# hsa-miR-551b

Organism: Homo sapiens
Source: Harmonizome dataset TargetScan Predicted Nonconserved microRNA Targets
Set type: microRNA
Association: target gene-microRNA associations predicted using nonconserved miRNA seed sequences
Measurement: association by computational motif search

Genes (41):
PJA1 TRIM31 CASP2 HES7 CRB2 F2RL3 MAP3K21 ZNF280C SPATA31D4 SPATA31D3 TLCD4 ANGPTL4 TMPRSS4 PELI3 PGAM5 PDE4DIP MAGIX CACNA1B SCG3 WDFY4 PNKD STN1 SMPD4 PLEKHA5 NRIP2
NTRK2 DISC1 RRP15 TRPM7 NCOA4 CDK17 RNF168 TCHH UQCRQ ZNF35 MRS2 EPPK1 TAPT1 DOK6 TRIP4 SDHC

Link: http://www.targetscan.org/cgi-bin/targetscan/vert_70/targetscan.cgi?mirg=hsa-miR-551b
